Organism: Homo sapiens
Source: Enrichr library Rare Diseases GeneRIF Gene Lists
Set type: genes associated with a disease
Resource: https://www.ncbi.nlm.nih.gov/gene/about-generif

Genes (121):
ABCB1, ABCC9, ADIPOQ, ADRB1, ANKRD11, APC, APP, ASXL2, BDNF, BMP4, BRCA1, BRCA2, BRINP3, CCL5, CCR10, CCR2, CCR5, CCRL2, CD40LG, CDC73, CDH1, CDKN1C, CEP41, CFH, CFTR,
CHSY1, CNTNAP2, CREB1, CRPPA, CUL3, CX3CR1, CXCL12, CYP2D6, DCPS, DICER1, DIO1, DIO2, DYNC2H1, DYNC2LI1, DYRK1A, E2F1, EBF3, EDNRA, EPHX2, ERCC5, ESR1, FASLG, FCER2, FGF2, FHL1,
FMR1, FOXF1, FPR2, FRAS1, FREM2, GABRA1, GHRL, HLA-A, HLA-B, HLA-C, HLA-DQB1, HLA-DRB1, HMGB1, IDH1, IKBKG, IL10, IRX5, ITSN1, KAT6A, KCNE1, KCNE2, KCNH2, KCNQ1, KLHL3, KMT2A,
LDHA, LDHB, LMNB1, LOXL1, MAPT, MBD5, MECP2, MGMT, MMP9, MT-TV, NACC1, NOTCH1, NSDHL, NTS, NUP107, OCLN, PARD3B, PCNA, PGR, PHF6, POLR1C, PPIA, PPM1D, PROX1, RAG1,
REL, ROBO3, SCN2A, SCN5A, SLC5A7, STAT3, STXBP1, TARDBP, TGFBR1, TINF2, TJP1, TMPRSS11D, TMPRSS2, TP63, TPSAB1, TRIM32, TRIM5, UCHL1, USP8, WAS, WASF3

Set: Nelson syndrome
